abnormal neurite morphology
Mus musculus, Mouse Genome Informatics, Mammalian Phenotype annotations of single-gene genotypes

any structural anomaly of a neuronal process, either a dendrite or an axon in vivo, or a filamentous projection from a neuron such as is seen in tissue culture

Identifier: MP:0008415
Parent terms: is a abnormal neuron morphology
Child terms with annotated genes: abnormal axon morphology (207); abnormal dendrite morphology (241); neurite dystrophy (1)
Further genes annotated only to more specific terms: 399

Genes whose perturbation gives this phenotype (51):
- Aatk (apoptosis-associated tyrosine kinase): Aatk<tm1Shhi>/Aatk<tm1Shhi> PMID:22573681
- Adgrl3 (adhesion G protein-coupled receptor L3): Adgrl3<Gt(S17-5H1)Sor>/Adgrl3<Gt(S17-5H1)Sor> PMID:27247960
- Atp9a (ATPase, class II, type 9A): Atp9a<em1Bcgen>/Atp9a<em1Bcgen> PMID:36604604
- Avil (advillin): Avil<tm2(cre)Fawa>/Avil<tm2(cre)Fawa> PMID:30126982
- Basp1 (brain abundant, membrane attached signal protein 1): Basp1<tm1Crni>/Basp1<tm1Crni> PMID:10871284
- Chrng (cholinergic receptor, nicotinic, gamma polypeptide): Chrng<tm1Vwi>/Chrng<tm1Vwi> PMID:18226545
- Chst14 (carbohydrate sulfotransferase 14): Chst14<tm1.1Msch>/Chst14<tm1.1Msch> PMID:23360803
- Cpeb4 (cytoplasmic polyadenylation element binding protein 4): Cpeb4<tm1a(EUCOMM)Wtsi>/Cpeb4<tm1a(EUCOMM)Wtsi> PMID:27381259
- Csf1 (colony stimulating factor 1 (macrophage)): Csf1<op>/Csf1<op> PMID:8787741
- Csmd3 (CUB and Sushi multiple domains 3): Csmd3<em1Yawa>/Csmd3<em1Yawa> PMID:35245678
- Ctcf (CCCTC-binding factor): Ctcf<em1Hyao>/Ctcf<em1Hyao> PMID:38951485
- Dscam (DS cell adhesion molecule): Dscam<3J>/Dscam<3J> PMID:23300735
- Ebf2 (early B cell factor 2): Ebf2<tm1Ddr>/Ebf2<tm1Ddr> PMID:21435382
- Foxp2 (forkhead box P2): Foxp2<tm2.1Woen>/Foxp2<tm2.1Woen> PMID:19490899
- Fscn1 (fascin actin-bundling protein 1): Fscn1<Gt(OST124903)Lex>/Fscn1<Gt(OST124903)Lex> PMID:19343791
- Garem2 (GRB2 associated regulator of MAPK1 subtype 2): Garem2<tm1.2Hkon>/Garem2<tm1.2Hkon> PMID:31718706
- Gdap1 (ganglioside-induced differentiation-associated-protein 1): Gdap1<tm1.2Geno>/Gdap1<tm1.2Geno> PMID:25860513
- Grn (granulin): Grn<tm1Blrl>/Grn<tm1Blrl> PMID:22062772
- Hnrnpab (heterogeneous nuclear ribonucleoprotein A/B): Hnrnpab<Gt(AV0462)Wtsi>/Hnrnpab<Gt(AV0462)Wtsi> PMID:22332140
- Islr2 (immunoglobulin superfamily containing leucine-rich repeat 2): Islr2<tm1.1Ddg>/Islr2<tm1.1Ddg> PMID:19755105
- Kif20b (kinesin family member 20B): Kif20b<magoo>/Kif20b<magoo> PMID:28359322
- L1cam (L1 cell adhesion molecule): L1cam<tm3.1Vlem>/Y PMID:20127821; L1cam<tm4.1Vlem>/Y PMID:20127821
- Lrrc7 (leucine rich repeat containing 7): Lrrc7<Tg(Myl2-TSPYL)1Sich>/Lrrc7<Tg(Myl2-TSPYL)1Sich> PMID:31582721
- Lrrk2 (leucine-rich repeat kinase 2): Lrrk2<tm1.1Cai>/Lrrk2<tm1.1Cai> PMID:19890007; Lrrk2<tm1Mjfa>/Lrrk2<tm1Mjfa> PMID:20850369
- Ltn1 (listerin E3 ubiquitin protein ligase 1): Ltn1<lister>/Ltn1<lister> PMID:19196968
- Manf (mesencephalic astrocyte-derived neurotrophic factor): Manf<tm1a(KOMP)Wtsi>/Manf<tm1a(KOMP)Wtsi> PMID:29082311
- Mbd5 (methyl-CpG binding domain protein 5): Mbd5<Gt(Ayu21-B205)Imeg>/Mbd5<+> PMID:25001218
- Mboat7 (membrane bound O-acyltransferase domain containing 7): Mboat7<tm1Arai>/Mboat7<tm1Arai> PMID:23097495
- Mical1 (microtubule associated monooxygenase, calponin and LIM domain containing 1): Mical1<tm1.2Past>/Mical1<tm1.2Past> PMID:25007825
- Musk (muscle, skeletal, receptor tyrosine kinase): Musk<tm1.2Ics>/Musk<tm1.2Ics> PMID:25810523
- Nap1l1 (nucleosome assembly protein 1-like 1): Nap1l1<em1Jwji>/Nap1l1<em1Jwji> PMID:29490266
- Nmnat2 (nicotinamide nucleotide adenylyltransferase 2): Nmnat2<Gt(EUCE0262a08)Hmgu>/Nmnat2<Gt(EUCE0262a08)Hmgu> PMID:23946398
- Nrcam (neuronal cell adhesion molecule): Nrcam<tm1Gmt>/Nrcam<tm1Gmt> PMID:11564762
- Ntrk1 (neurotrophic tyrosine kinase, receptor, type 1): Ntrk1<tm1.1Azmo>/Ntrk1<tm1.1Azmo> PMID:24516396
- Phf21b (PHD finger protein 21B): Phf21b<em1Mlwg>/Phf21b<em1Mlwg> PMID:35866480
- Plxna4 (plexin A4): Plxna4<tm1Matl>/Plxna4<tm1Matl> PMID:21270798
- Rhoq (ras homolog family member Q): Rhoq<tm1b(EUCOMM)Hmgu>/Rhoq<tm1b(EUCOMM)Hmgu> PMID:33156548
- Rhot1 (ras homolog family member T1): Rhot1<tm1d(EUCOMM)Wtsi>/Rhot1<tm1d(EUCOMM)Wtsi> PMID:27705781
- Robo1 (roundabout guidance receptor 1): Robo1<tm1Wian>/Robo1<tm1Wian> PMID:18054781
- Robo2 (roundabout guidance receptor 2): Robo2<tm1.1Rilm>/Robo2<tm1.1Rilm> PMID:18054781
- Rufy3 (RUN and FYVE domain containing 3): Rufy3<tm1.1Migar>/Rufy3<tm1.1Migar> PMID:29089386
- Sema5b (sema domain, seven thrombospondin repeats (type 1 and type 1-like), transmembrane domain (TM) and short cytoplasmic domain, (semaphorin) 5B): Sema5b<tm1.2Alk>/Sema5b<tm1.2Alk> PMID:21835343
- Sema6a (sema domain, transmembrane domain (TM), and cytoplasmic domain, (semaphorin) 6A): Sema6a<Gt(KST069)Byg>/Sema6a<Gt(KST069)Byg> PMID:21270798
- Sez6 (seizure related gene 6): Sez6<tm1.1Sest>/Sez6<tm1.1Sest> PMID:18031681
- Slc6a4 (solute carrier family 6 (neurotransmitter transporter, serotonin), member 4): Slc6a4<tm1Kpl>/Slc6a4<tm1Kpl> PMID:27111230
- Sorcs2 (sortilin-related VPS10 domain containing receptor 2): Sorcs2<tm1Anyk>/Sorcs2<tm1Anyk> PMID:24908487
- Srrm4 (serine/arginine repetitive matrix 4): Srrm4<tm1b(EUCOMM)Wtsi>/Srrm4<tm1b(EUCOMM)Wtsi> PMID:25838543
- Stmn2 (stathmin-like 2): Stmn2<em1Jmi>/Stmn2<em1Jmi> PMID:35767949
- Svbp (small vasohibin binding protein): Svbp<em1Mjom>/Svbp<em1Mjom> PMID:31363758
- Zbtb20 (zinc finger and BTB domain containing 20): Zbtb20<Tg(PDGFB-APPSwInd)20Lms>/0 PMID:15502844
- Zic2 (zinc finger protein of the cerebellum 2): Zic2<m1Nisw>/Zic2<m1Nisw> PMID:23413832
